Cell type: Ganglionic eminence cell, Brain
Species: Mus musculus
Database: CellMarker 2.0
Papers: Single-cell transcriptomic analysis of mouse neocortical development. Nature communications 2019 (PMID 30635555)
Tissue: Brain
Condition: normal

Marker genes (2):
- Mki67 (antigen identified by monoclonal antibody Ki 67): experiment (PMID 30635555)
- Gad2 (glutamic acid decarboxylase 2): experiment (PMID 30635555)
